# Adult-onset autosomal recessive sideroblastic anemia

Organism: Homo sapiens
Source: Orphanet rare diseases and associated genes

A very rare non-syndromic autosomal recessive pyridoxine-refractory sideroblastic anemia due to a splice defect of glutaredoxin-5 (GLRX5) described in a single patient with adult onset microcytic hypochromic anemia with liver iron overload and type 2 diabetes.

Associated genes (1):
- GLRX5 (glutaredoxin 5): disease-causing germline mutation(s), PMID:17485548

Identifier: ORPHA:255132
Parent terms: is a Mitochondrial substrate carrier disorder; is a Constitutional sideroblastic anemia
